Organism: Homo sapiens
Source: Harmonizome dataset DisGeNET Gene-Disease Associations
Set type: disease
Association: gene-disease associations curated from genetic association studies
Measurement: genetic association by data aggregation from genome-wide association and other genetic association studies

Genes (10):
APOA1, USP9X, B2M, LYZ, TTR, NLRP3, APOC3, FGA, FANCF, GFAP

Set: Hereditary Systemic Amyloidosis
Link: https://www.disgenet.org/browser/0/1/0/C4081731
